# vesicle-mediated transport to the plasma membrane

Organism: Mus musculus
Source: Gene Ontology annotations
Aspect: biological process
Evidence codes: IDA direct assay; IEA electronic annotation; IMP mutant phenotype; ISO sequence orthology; ISS sequence or structural similarity

The directed movement of substances to the plasma membrane in transport vesicles that fuse with the plasma membrane by exocytosis.

Genes annotated directly (10):
- Capn10 (calpain 10): acts upstream of positive effect, IMP PMID:12974673
- Capstert (catsper channel auxiliary subunit tau): involved in, IDA (has end location sperm flagellum) PMID:34998468
- Def6 (differentially expressed in FDCP 6): involved in, ISS; ISO
- Mia2 (MIA SH3 domain ER export factor 2): involved in, ISS
- Sec16a (SEC16 homolog A, endoplasmic reticulum export factor): involved in, IEA
- Stx7 (syntaxin 7): involved in, ISO
- Stx8 (syntaxin 8): involved in, IEA; ISO
- Vamp4 (vesicle-associated membrane protein 4): involved in, IEA
- Vamp8 (vesicle-associated membrane protein 8): involved in, ISO
- Vti1b (vesicle transport through interaction with t-SNAREs 1B): involved in, ISO

Further genes annotated to more specific terms (155):
Rab11a, Golph3, Kif13a, Exoc4, Vti1a, Rab34, Sec23a, Lrrc7, Eps15, Snx12, Wdr44, Steap2, Tm9sf4, Ehd2, Dennd1a, Chic2, Arfgef2, Ankrd50, Dennd1b, Myo1d, Vps39, Snx27, Ankrd27, Vps26c, Stx12,
Exoc6b, Ank3, Grip2, Ehbp1, Fcgr2b, Myo5b, Ehbp1l1, Vps51, Dlg3, Blzf1, Vamp5, Ehd4, Rab14, Clstn1, Commd1, Rab7, Cttn, Dnm2, Vps29, Stx3, Gdi1, Eipr1, Sptbn1, Bltp1, Vps35,
Rab11fip3, Rab8a, Ehd3, Rab26, Golga7, Slc1a1, Mamdc4, Snx17, Coro1a, Rab17, Akt1, Mfsd8, Ywhae, Llgl2, Arfrp1, Epg5, Sort1, Arf1, Stxbp5, Vps35l, Gga1, Sacm1l, Gga3, Hgs, Arf6,
Vamp7, Vps52, Cmtm6, Bbs1, Vps53, Bbs2, Grip1, Amn, Exoc8, Ehd1, Exoc1, Ptpn23, Vamp3, Snf8, Llgl1, Prepl, Nsg1, Vps54, Macf1, Optn, Snap23, Gga2, Micall2, Trarg1, Rab31,
Ccdc93, Vps50, Golga4, Snx7, Mapk10, Rab12, Vps26a, Sorl1, Rab8b, Camk2a, Krt18, Vps13b, Snx31, Stxbp5l, Stx16, Stx4a, Dnajc13, Sys1, Snap47, Arl3, Rab11fip4, Rab10, Sec13, Rab35, Snx4,
Rabep1, Atp6ap1, Stx6, Mylk, Arl4c, Ccdc22, Acap2, Scrib, Phaf1, Golph3l, Dync1li1, Stx11, Rnf115, Rab13, Exoc6, Nsf, Lmtk2, Wipf3, Lpar1, Rab11b, Cep19, Snx3, Snx30, Vamp2, Micall1,
Scarb2, Dennd1c, Exoc2, Washc1, Entr1

Identifier: GO:0098876
Parent terms: is a vesicle-mediated transport; is a localization within membrane
Child terms with annotated genes: Golgi to plasma membrane transport (66); endocytic recycling (91); neurotransmitter receptor transport to plasma membrane (24)
